# importin-alpha family protein binding

Organism: Rattus norvegicus
Source: Gene Ontology annotations
Aspect: molecular function
Evidence codes: IDA direct assay; IEA electronic annotation; ISO sequence orthology

Binding to a member of the importin-alpha family.

Genes annotated directly (5):
- Tpx2 (TPX2, microtubule nucleation factor): enables, IEA; ISO
- Ran (RAN, member RAS oncogene family): enables, IDA PMID:18667152
- Golga2 (golgin A2): enables, IDA PMID:26165940; ISO
- Dhx9 (DExH-box helicase 9): enables, IEA; ISO
- Rb1 (RB transcriptional corepressor 1): enables, IEA; ISO

Genes annotated directly: enables, ISO (4):
- Desi1 (desumoylating isopeptidase 1)
- Cdadc1 (cytidine and dCMP deaminase domain containing 1)
- Kpnb1 (karyopherin subunit beta 1)
- Ei24 (EI24, autophagy associated transmembrane protein)

Identifier: GO:0061676
Parent terms: is a protein binding
